# Lipophagy

Organism: Homo sapiens
Source: Harmonizome dataset Reactome Pathways 2024
Set type: pathway
Association: protein-pathway associations from curated pathways
Measurement: association by literature curation

Genes (9):
- HSPA8 (heat shock protein family A (Hsp70) member 8)
- PLIN2 (perilipin 2)
- PLIN3 (perilipin 3)
- PRKAA2 (protein kinase AMP-activated catalytic subunit alpha 2)
- PRKAB1 (protein kinase AMP-activated non-catalytic subunit beta 1)
- PRKAB2 (protein kinase AMP-activated non-catalytic subunit beta 2)
- PRKAG1 (protein kinase AMP-activated non-catalytic subunit gamma 1)
- PRKAG2 (protein kinase AMP-activated non-catalytic subunit gamma 2)
- PRKAG3 (protein kinase AMP-activated non-catalytic subunit gamma 3)

Link: https://reactome.org/PathwayBrowser/#/R-HSA-9613354
